Organism: Mus musculus
Source: Gene Ontology annotations
Aspect: molecular function
Evidence codes: IBA biological aspect of ancestor; IDA direct assay; IEA electronic annotation; IPI physical interaction; ISA sequence alignment; ISO sequence orthology; ISS sequence or structural similarity

Genes annotated directly (13):
- Lancl1 (LanC (bacterial lantibiotic synthetase component C)-like 1): enables, IEA; ISO PMID:15082773
- Apob (apolipoprotein B): enables, IBA; IEA; ISO
- Dkk1 (dickkopf WNT signaling pathway inhibitor 1): enables, IEA; ISO PMID:16263759
- Hsp90b1 (heat shock protein 90, beta (Grp94), member 1): enables, IEA; ISO PMID:15082773
- Pcsk9 (proprotein convertase subtilisin/kexin type 9): enables, IDA PMID:17080197; IEA; ISO
- Mesd (mesoderm development LRP chaperone): enables, IPI with UniProtKB:O75581 PMID:16263759; IBA
- Syt1 (synaptotagmin I): enables, IEA; ISO PMID:15082773
- Dnaja1 (DnaJ heat shock protein family (Hsp40) member A1): enables, IEA; ISO PMID:15082773
- Commd1 (COMM domain containing 1): enables, ISO PMID:26965651
- Sacs (sacsin): enables, ISA PMID:15082773
- Washc1 (WASH complex subunit 1): enables, ISO PMID:26965651
- Lrpap1 (low density lipoprotein receptor-related protein associated protein 1): enables, IPI with Lrp8 (has input Lrp8) PMID:16227578; IEA; IBA; ISO; 1 more
- Apoe (apolipoprotein E): enables, ISS; IEA; ISO

Genes annotated directly: enables, IEA; ISO (9):
- Cltc (clathrin heavy chain)
- Ldlrap1
- Ap2a1 (adaptor-related protein complex 2, alpha 1 subunit)
- Crp (C-reactive protein, pentraxin-related)
- Snx17 (sorting nexin 17)
- Apoa5 (apolipoprotein A-V)
- Clu (clusterin)
- Apbb3 (amyloid beta precursor protein binding family B member 3)
- Ankra2 (ankyrin repeat family A member 2)

Genes annotated directly: enables, ISO (6):
- Nherf2 (NHERF family PDZ scaffold protein 2)
- Ap2m1 (adaptor-related protein complex 2, mu 1 subunit)
- Dab2 (disabled 2, mitogen-responsive phosphoprotein)
- Picalm (phosphatidylinositol binding clathrin assembly protein)
- Mmp13 (matrix metallopeptidase 13)
- Lrp2 (low density lipoprotein receptor-related protein 2)

GO term: low-density lipoprotein particle receptor binding
Binding to a low-density lipoprotein receptor.
Identifier: GO:0050750
Synonyms: LDL receptor binding; low-density lipoprotein receptor binding
Parent terms: is a lipoprotein particle receptor binding
